glycerate kinase activity
Dictyostelium discoideum, Gene Ontology annotations

Catalysis of the reaction: D-glycerate + ATP = 3-phospho-D-glycerate + ADP + 2 H+.

Identifier: GO:0008887
Parent terms: is a kinase activity; is a phosphotransferase activity, alcohol group as acceptor
Aspect: molecular function
Evidence codes: IEA electronic annotation

Genes annotated directly (1):
- DDB_G0277163 (hypothetical protein): enables, IEA
